Convulsions benign familial infantile 1
Homo sapiens, Enrichr library Rare Diseases GeneRIF ARCHS4 Predictions

Set type: genes associated with a disease
Resource: https://www.ncbi.nlm.nih.gov/gene/about-generif

Genes (200):
GPRC5B, DOCK3, CDK5R2, SLC25A23, STXBP1, PHYHIP, RP5-1187M17.10, PSD, SLC12A5, MAPT, ENO2, CNTNAP1, SEPTIN5, MAPK8IP2, SLC17A7, MAPK8IP1, SV2A, ANK2, LMTK3, SNPH, KIAA0513, RAB6B, STX1B, SNAP25, RUNDC3A,
BRSK2, FBXL16, SYP, GABRD, PRRT2, SEPTIN4, IDS, GDI1, SYNPR, CAMK2A, HAPLN4, SCAMP5, HPCAL4, KCNJ4, SYN1, PACSIN1, TUBB4A, KCNT1, CPNE6, PHF24, JPH4, KCNA2, CALM3, CCK, DNAJC6,
KNDC1, CASKIN1, CACNG7, DNM1, CAMK2N1, FAM163B, CEND1, KIF3C, DNAJB2, NRXN2, DDN, KCNS1, SCN2B, PREPL, GNAO1, HPCA, ARHGEF4, TMOD2, PNMA8B, RBFOX1, B3GAT1, PPP2R2C, UNC5A, CHD5, FAM131B,
ABCA2, SYT1, CHRM1, SV2B, THRA, SYT11, YWHAG, SLC22A17, UNC13A, CPLX2, BRSK1, SNCB, GAS7, AK5, TEF, APBB1, CAMK2B, SLC6A17, ARHGEF25, CADM2, ADORA1, SYN2, NGEF, STMN3, SPTAN1,
NPTX1, NAPB, PLEKHB1, LYNX1, TMEM151A, KCNH3, RAB3A, RAPGEF4, CABP1, SNAP91, IQSEC3, ADGRB2, AGAP2, SRCIN1, KCNA1, GRIN2A, ADCY1, CHN1, ENC1, TMEM151B, NCDN, MTURN, SLC1A2, SLC6A1, SLC8A2,
DLG4, SLC6A7, VSNL1, ATP2B2, KIF5A, CAMKK2, PDZD4, TMEM59L, CPLX1, LGI3, PPFIA4, KIF1A, OLFM1, SEPTIN3, ATP1A3, BSN, TMEM130, CA11, MAPRE3, PRKAR1B, GABBR1, CLIP3, MAP3K10, PIANP, GRIN1,
KCNC1, EPB41L1, NFASC, KCNQ2, SCN2A, NPTXR, DIRAS2, CALM1, NRGN, NDRG4, CLSTN3, VAMP2, RBFOX3, APLP1, YWHAH, NCS1, APBA1, DLGAP1, NDRG2, SCN4B, MBP, PPFIA3, ATP1B2, NYAP1, GABRA1,
HCN2, PEX5L, FAIM2, RIMS3, GALNT17, KCNJ9, MAP1A, JPH3, RPH3A, PALM, KIF1B, SYNGR1, PAQR6, DIRAS1, ATP2B3, CADM3, RASGRF1, SULT4A1, GABBR2, ASPNAT, PCDHGC5, TPPP, ARNT2, SPTBN4, ADAM11
